Organism: Homo sapiens
Source: Harmonizome dataset GO Biological Process Annotations
Set type: biological process
Association: gene-biological process associations from curated gene annotations
Measurement: association by literature curation

Genes (11):
- CMPK1 (cytidine/uridine monophosphate kinase 1)
- UCK2 (uridine-cytidine kinase 2)
- UPP1 (uridine phosphorylase 1)
- UPRT (uracil phosphoribosyltransferase homolog)
- CAD (carbamoyl-phosphate synthetase 2, aspartate transcarbamylase, and dihydroorotase)
- UCKL1 (uridine-cytidine kinase 1 like 1)
- UCK1 (uridine-cytidine kinase 1)
- DHODH (dihydroorotate dehydrogenase (quinone))
- UMPS (uridine monophosphate synthetase)
- DPYD (dihydropyrimidine dehydrogenase)
- UPP2 (uridine phosphorylase 2)

Set: pyrimidine ribonucleoside monophosphate biosynthetic process
The chemical reactions and pathways resulting in the formation of pyrimidine ribonucleoside monophosphate, a compound consisting of a pyrimidine base linked to a ribose sugar esterified with phosphate on the sugar. (Gene Ontology, GO_0009174)
Link: http://amigo.geneontology.org/amigo/term/GO:0009174
